acrocallosal syndrome
Homo sapiens, GenCC gene-disease validity submissions

Identifier: MONDO:0008708

Genes (2):
- GLI3 (GLI family zinc finger 3): supportive (autosomal recessive, Orphanet) PMID:12414818 PMID:23633388
- KIF7 (kinesin family member 7): moderate (autosomal recessive, Ambry Genetics); strong (autosomal recessive, Labcorp Genetics (formerly Invitae)) PMID:19666503 PMID:21552264; supportive (autosomal recessive, Orphanet) PMID:21552264 PMID:23142271; definitive (autosomal recessive, G2P); 1 more
